Phenotype: abolished proline import
Species: Schizosaccharomyces pombe
Database: PomBase single-locus phenotype annotations
Description: A cellular process phenotype observed in the vegetative growth phase of the life cycle in which the import of proline into the cell is abolished.
Identifier: FYPO:0003255
Synonyms: abolished L-proline import across plasma membrane; abolished proline import during vegetative growth; abolished proline import into cell; abolished proline uptake; proline import abolished
Parent terms: is a abnormal amino acid import during vegetative growth

Genes whose perturbation gives this phenotype (1):
- tor1 (TORC2 serine/threonine protein kinase Tor1): tor1delta (deletion, Substance quantification) PMID:24344203
